# Leukemia promyelocytic acute

Organism: Homo sapiens
Source: miEAA, MNDR precursor

microRNAs (22):
hsa-mir-1236 hsa-mir-654 hsa-mir-627 hsa-mir-611 hsa-mir-641 hsa-mir-545 hsa-mir-34a hsa-mir-1180 hsa-mir-589 hsa-mir-582 hsa-mir-1287 hsa-mir-34c hsa-mir-635 hsa-mir-1247 hsa-mir-769 hsa-mir-619 hsa-mir-662 hsa-mir-34b hsa-mir-935 hsa-mir-511 hsa-mir-223 hsa-mir-600
